Organism: Drosophila melanogaster
Source: Gene Ontology annotations
Aspect: molecular function
Evidence codes: IBA biological aspect of ancestor

Genes annotated directly: enables, IBA (6):
- ClpP (Caseinolytic protease proteolytic subunit)
- Vha100-1
- Vha100-2
- Vha100-3
- Vha100-4
- Vha100-5

GO term: ATPase binding
Binding to an ATPase, any enzyme that catalyzes the hydrolysis of ATP.
Identifier: GO:0051117
Parent terms: is a enzyme binding
